# AMED syndrome

Organism: Caenorhabditis elegans
Source: Alliance of Genome Resources disease annotations
Evidence codes: IEA electronic annotation

A syndrome that is characterized by global developmental delay with impaired intellectual development, onset of bone marrow failure and myelodysplastic syndrome in childhood, and poor overall growth with short stature and that has material basis in homozygous or compound heterozygous mutation in the ADH5 gene on chromosome 4q accompanied by a specific homozygous or heterozygous allele in the ALDH2 gene (E504K) on chromosome 12q24. Defects in both of these genes are necessary for the disorder to manifest, consistent with digenic inheritance.

Associated genes (1):
- adh-5 (Alcohol dehydrogenase class-3): implicated via orthology, IEA based on ADH5 (Hsa)

Identifier: DOID:0080952
Synonyms: AMEDS; AMED SYNDROME, DIGENIC; BMFS7; BONE MARROW FAILURE SYNDROME 7, DIGENIC
Parent terms: is a autosomal recessive disease; is a myelodysplastic syndrome; is a digenic disease; is a intellectual disability; is a Dwarfism; is a Developmental Disabilities
